Dementia, familial Danish
Homo sapiens, DisGeNET, all sources

UMLS: C1861735
Class: Disease or Syndrome

Score 0.3 or more (1):
ITM2B

Score below 0.1, mostly text-mined (9):
CST3, GSN, APP, CLU, GPC1, SYP, SLC2A6, SLC2A9, APH1B
